# INO80E

Organism: Homo sapiens
Source: miEAA, miRTarBase mature

microRNAs (15):
- hsa-miR-1237-5p
- hsa-miR-128-1-5p
- hsa-miR-128-2-5p
- hsa-miR-149-3p
- hsa-miR-1908-5p
- hsa-miR-3195
- hsa-miR-4728-5p
- hsa-miR-663a
- hsa-miR-6777-5p
- hsa-miR-6785-5p
- hsa-miR-6787-5p
- hsa-miR-6825-5p
- hsa-miR-6883-5p
- hsa-miR-6889-5p
- hsa-miR-744-5p
